# CCGGUGC

Organism: Mus musculus
Source: miEAA, miRBase Seed family mature

microRNAs (1):
mmu-miR-7676-3p
